# actin cables absent from cell

Organism: Schizosaccharomyces pombe
Source: PomBase single-locus phenotype annotations

A cell phenotype observed in the vegetative growth phase of the life cycle in which the cell does not contain detectable actin cables.

Genes whose perturbation gives this phenotype (5):
- cdc8 (tropomyosin): cdc8-ts (unknown, Not assayed or wild type, microscopy) PMID:9765059
- fim1 (fimbrin): fim1+ (wild_type, Overexpression, microscopy) PMID:11694585; fim1+ (wild_type, Overexpression, microscopy) PMID:19713940
- for3 (formin For3): for3delta (deletion, microscopy) PMID:12214236; for3delta (deletion, cell growth assay) PMID:11696322
- rax2 (cell polarity factor Rax2): rax2delta (deletion, microscopy) PMID:17085965
- rga1 (Rho-type GTPase-activating protein Rga1): rga1delta (deletion, microscopy) PMID:11737264

Identifier: FYPO:0003315
Synonyms: absent actin cables; actin cables absent from cell during vegetative growth; formin-nucleated actin cables absent from cell
Parent terms: is a abnormal actin cables
